16397228-Table1
Homo sapiens, Harmonizome dataset GeneSigDB Published Gene Signatures

Study: PMID:16397228
Link: http://genesigdb.org/genesigdb/signaturedetail.jsp?signatureId=16397228-Table1
Set type: PubMedID
Association: gene-PubMedID associations by PubMedID of publication reporting gene signature
Measurement: association by data aggregation

Genes (14):
- ADM (adrenomedullin)
- CDK1 (cyclin dependent kinase 1)
- CENPF (centromere protein F)
- CENPU (centromere protein U)
- COL4A1 (collagen type IV alpha 1 chain)
- COL4A2 (collagen type IV alpha 2 chain)
- FCGBP (Fc gamma binding protein)
- MET (MET proto-oncogene, receptor tyrosine kinase)
- NDC80 (NDC80 kinetochore complex component)
- NUSAP1 (nucleolar and spindle associated protein 1)
- PBK (PDZ binding kinase)
- RRM2 (ribonucleotide reductase regulatory subunit M2)
- TOP2A (DNA topoisomerase II alpha)
- TYMS (thymidylate synthetase)
